Myod1 (myogenic differentiation 1)
Mus musculus, TransmiR v3, literature

Activated microRNAs (10):
- mmu-mir-1a-1: PMID 16731620
- mmu-mir-133a-1: feedback loop; PMID 18093911, 16731620
- mmu-mir-675: PMID 23406902
- mmu-mir-29b-2: PMID 22438993
- mmu-mir-29c: PMID 22438993
- mmu-mir-182: feedback loop; PMID 26234681
- mmu-mir-27a: CHO-K1, ChIP, Luciferase reporter assay; PMID 36288764
- mmu-mir-1a-2: PMID 16731620, 18093911
- mmu-mir-206: feedback loop; PMID 16731620
- mmu-mir-133a-2: feedback loop; PMID 16731620
